Organism: Homo sapiens
Source: Probes & Drugs

Targets (6):
- HSD17B10 (hydroxysteroid 17-beta dehydrogenase 10): biochemical pActivity 5.5
- ALDH1A1 (aldehyde dehydrogenase 1 family member A1): biochemical pActivity 7.2
- CYP3A4 (cytochrome P450 family 3 subfamily A member 4): biochemical pActivity 4.7
- HTT (huntingtin): biochemical pActivity 4.95
- RORC (RAR related orphan receptor C): biochemical pActivity 4.45
- TSHR (thyroid stimulating hormone receptor): biochemical pActivity 5.1

Compound: PD212555
